Transcription factor: Elf2 (E74-like factor 2)
Species: Mus musculus
Database: TFLink, small-scale evidence

Targets (1):
- Cd3d (CD3 antigen, delta polypeptide): inferred by curator [TRRUST]; PMID 12324448, 29087512
